Keshan disease
Homo sapiens, Rat Genome Database disease ontology annotations

A nutritional deficiency that is disease characterized by a cardiomyopathy secondary to selenium deficiency.

Identifier: DOID:0050083
Parent terms: is a cardiomyopathy; is a nutritional deficiency disease; is a Enterovirus Infections
Evidence codes: IAGP association of genotype and phenotype; IEP expression pattern

Genes annotated directly (3):
- CYP1A1 (cytochrome P450 family 1 subfamily A member 1): IEP PMID:26893848
- CYP2C19 (cytochrome P450 family 2 subfamily C member 19): IEP PMID:26893848
- GPX1 (glutathione peroxidase 1): IAGP PMID:21055077
